Organism: Homo sapiens
Source: Harmonizome dataset DisGeNET Gene-Disease Associations
Set type: disease
Association: gene-disease associations curated from genetic association studies
Measurement: genetic association by data aggregation from genome-wide association and other genetic association studies

Genes (13):
ACE, AGT, AGTR1, CSF2, CXCL8, NOS2, OR10A4, PAX2, PTGS2, REN, SERPINE1, TGFB1, TNF

Set: Reflux Nephropathy (Disorder)
Link: https://www.disgenet.org/browser/0/1/0/C3495566
